Organism: Homo sapiens
Source: DGIdb

Targets (5):
- SLCO1B3 (solute carrier organic anion transporter family member 1B3): GuideToPharmacology
- SLCO2B1 (solute carrier organic anion transporter family member 2B1): GuideToPharmacology
- GSTA1 (glutathione S-transferase alpha 1): DTC
- SLCO1C1 (solute carrier organic anion transporter family member 1C1): GuideToPharmacology
- SLCO1A2 (solute carrier organic anion transporter family member 1A2): GuideToPharmacology

Compound: [3H]BSP
